Kinase: DAPK1 (death associated protein kinase 1)
Organism: Homo sapiens
Source: PTMsigDB
Category: kinase substrate sites curated by PhosphoSitePlus

Substrates and sites (14):
- MYL9 (myosin light chain 9): S20
- PIN1 (peptidylprolyl cis/trans isomerase, NIMA-interacting 1): S71
- BECN1 (beclin 1): T119
- MCM3 (minichromosome maintenance complex component 3): S160
- GRIN2B (glutamate ionotropic receptor NMDA type subunit 2B): S1303
- PELI1 (pellino E3 ubiquitin protein ligase 1): S39
- HSF1 (heat shock transcription factor 1): S230
- RIGI (RNA sensor RIG-I): S654; T671; S764; T770; S8; T674; T667
- DAPK1 (death associated protein kinase 1): S289; S308
- CAMKK2 (calcium/calmodulin dependent protein kinase kinase 2): S511
- RPL13A (ribosomal protein L13a): S77
- MYL12B (myosin light chain 12B): S20
- TPM1 (tropomyosin 1): S283
- TP53 (tumor protein p53): T18; S269; S20
